# regulation of programmed necrotic cell death

Organism: Homo sapiens
Source: Gene Ontology annotations
Aspect: biological process
Evidence codes: IEA electronic annotation; ISS sequence or structural similarity

Any process that modulates the frequency, rate or extent of programmed necrotic cell death.

Genes annotated directly (1):
- ASAH1 (N-acylsphingosine amidohydrolase 1): involved in, ISS; IEA

Further genes annotated to more specific terms (44):
ADPRS, AIFM1, ARHGEF2, BIRC2, BIRC3, BOK, CASP2, CASP6, CASP8, CAV1, CFLAR, CYLD, FADD, FZD9, ITCH, LTA, LTB, LTBR, MAP3K7, MIR101-1, MIR103A1, MIR107, MIR214, MIR22, MIR221,
MIR223, MIR485, MIR92A1, MUTYH, NOL3, NUPR1, OGT, PARP1, PELI1, PRKN, RIPK1, RIPK3, SLC25A4, SPATA2, TMEM215, TP53, TSPO, YBX3, ZBP1

Identifier: GO:0062098
Parent terms: is a regulation of programmed cell death
Regulates: regulates programmed necrotic cell death
Child terms with annotated genes: regulation of necroptotic process (38); negative regulation of programmed necrotic cell death (24); positive regulation of programmed necrotic cell death (11)
